Organism: Homo sapiens
Source: ChEA3 tissue library, muscle
Content: genes co-expressed with the factor in samples of this tissue

Co-expressed genes (300):
TOGARAM1 PIAS2 KANSL1L WDR7 ZNF44 GPATCH2L SNX13 ZNF780B ZNF808 SMAD4 MED13 ZNF573 EPC1 PPP6R3 N4BP2L2 ZBTB37 MTPAP SP4 BRWD1 ZNF264 ZNF606 RP11-1023L17.1 PCM1 ZNF510 RC3H1
ZC3H6 UBE3A ZNF782 LNPEP IKZF2 UBN2 LRIG2 LCOR RICTOR ELF2 RALGAPA1 NHLRC2 CEP350 BAZ2B ZNF644 VCPIP1 ZNF543 ZNF280D ZNF772 BRD10 ZNF197 ICE2 TTBK2 PTPN4 ATAD2B
DPH6 ZFX CLASP2 PEX1 MAPKAPK5 ATF7IP SPG11 DYRK1A ZNF407 LCORL ATG2B GPBP1L1 ZNF546 DZIP3 DOP1A KLHL24 PGGT1B MYO9A SEPSECS ANKAR ZNF17 ZNF548 DMD ERCC6L2 HIPK3
CDKAL1 USP15 PEX13 MLH3 ARIH1 ACOX1 TET2 HYCC2 USP47 TDRD3 ZNF33A PCF11 ZNF844 NAA25 BLTP1 ZNF594 GIGYF2 AKAP9 TUT4 ARK2N GAPVD1 HECTD1 CACUL1 ZNF417 FANCM
RP11-9J18.1 BMPR1A VPS8 ZNF639 MRPS30 NOL9 UBR2 DENND1B USP37 SHPRH ZNF507 HOOK3 PLEKHM3 VPS13C MGA INO80D RMND5A TPRXL RAB21 CEP97 ASH1L MDM4 YTHDC2 FBXW7 CARF
VPS13A PHC3 TTC21B BIRC6 RBM12B ICE1 PCCA USF3 ZNF564 ARMC8 HELZ ELK4 ZNF250 CEP192 ANGEL2 ZNF441 ROCK2 BCLAF3 ZFP30 UBXN2A ZNF814 FBXO38 CEP85L TFDP2 TAS2R30
RTTN SPPL2A DBT FAM135A TCP11L2 AFG2A FNIP1 TLK2 ZNF638 ZBTB25 ZNF790 DMXL1 UBR1 LONP2 CENPC REV1 ZNF248 RIF1 CPLANE1 FBXL4 CLASP1 ANKRD26 ZFAND4 APC ZNF791
HERC1 PTBP2 ANAPC1 PIK3C3 MLANA LNPK SCAF8 ZBTB20 HDAC9 SLC60A2 MBD5 AC000367.1 ZNF529 SCAI QKI JAK2 B3GALNT2 MED13L ABCC9 SOX6 VEZT USP24 TMEM14EP PYGO1 ZNF552
PRKAA2 SENP6 ZFP14 KIAA0232 BARD1 LINS1 MPHOSPH9 GCFC2 OPA1 ZC3H12C AGO3 RB1CC1 PCNX1 RP11-453N18.1 RP11-578F21.1 NEK10 ZNF236 LTN1 PTPRQ PCMTD1 ERBIN MIGA1 PKD2L2 VPS13D ABRAXAS1
ZNF148 RBM15 USP9X CRYBG3 AC024560.3 ZNF721 DYRK2 RNF169 USP34 ZNF283 MTR SNX27 TNKS2 CCDC66 ZBTB44 ZNF549 TAF8 ADAM20 FMO5 ACOT11 XPO4 NRDE2 ARFGEF1 LRP6 ZNF91
ATP8A2P2 CHD9 CEP128 KMT2C PUS10 TULP4 ATE1 ARHGEF12 TRIM13 RSBN1L LIFR ZNF431 ZNF527 DICER1 AKAP6 EPS15 ZNF235 UNC13B KRIT1 XIAP SETD2 SYNJ2BP ZNF615 ZNF652 MAP3K4
ZNF233 PPP1R9A MDN1 TNRC6B MAP3K2 WAPL ORC2 ZNF680 HIPK1 AC096949.1 DDI2 AP5M1 PHIP ANO5 BCAS3 TTN GPLD1 MORC3 YAF2 ZNF398 ZNF875 ALMS1 ATP8A1 RBL1 EXOC8

Transcription factor: ZNF776 (zinc finger protein 776)
